NR2E1 (nuclear receptor subfamily 2 group E member 1)
Homo sapiens, ChEA3 tissue library, breast

Content: genes co-expressed with the factor in samples of this tissue

Co-expressed genes (300):
DGKB, RUNDC3B, KLF2P4, RP11-401E5.2, NTRK1, RP11-52B19.10, PPP2R2B, LA16C-431H6.6, FAM78B, SRRM4, TIAM2, SUMO2P3, ST6GAL2, RP11-548H18.2, KASH5, OR1E1, LRRC77P, NPAS4, RP3-393P12.1, OR10Q2P, RP11-149F8.4, RP11-368M16.6, RP11-216M21.4, KRT35, USHBP1,
SCN2B, NLRP11, RP4-673D20.3, OR52K2, TRBV10-3, FGD2, CNIH2, HRK, RP11-1166P10.6, LUZP2, IGLON5, RP11-374M1.10, SLC29A4P1, RP11-767C4.1, DNAH17, SUPT20HL1, TMEM38A, OR1E3, RP11-336N8.2, DMRTC1, KCNV2, RP11-466F5.6, GPHB5, ZNF813, SACK1C,
ACTL7A, OR13J1, PHOX2A, RP1-59B16.1, TMEM59L, FKBP4P7, SLC22A25, REM2, RPL23AP12, TRGC2, EIF3EP2, DYNC2LI1, ASMT, FAM153CP, STOML1, RP5-1014O16.1, SLC22A11, GEMIN8P3, SLC66A2P1, RP11-158C21.2, RP11-643N23.2, JPH3, LPO, OR5M3, MYO1H,
KIR2DS4, KRT3, RP11-12D5.3, REXO1L2P, AC016696.1, TSEN15P3, CFL1P8, HTR1A, WBP1LP11, RP11-457P14.6, LETM1P2, PITX3, RP11-113D6.3, FTLP16, RP6-29D12.2, ZACNP1, GS1-388B5.3, SLC6A18, FKBP4P8, IL27, HMGN2P21, ABC12-47964100C23.1, RP11-788A1.1, OR5F2P, IGHV3-54,
RP11-758I14.2, LRRC3C, AC114783.1, RP11-347H15.6, SYF2P1, AC005255.6, GSTM2P1, OR10B1P, TOMM22P3, SOX21, KRTAP12-4, DEFT1P, PRSS3P5, PPY, CTBP2P3, RPL12P40, KRTAP9-12P, TNP2, RPL30P6, RP4-620E11.5, RP1-144C9.2, IFNA5, RPL12P45, ARF1P3, AC006326.3,
SDHCP1, OR7A10, RPL23AP35, SPATA31C1, OR2J3, SLC25A5P9, RPL6P2, NAP1L4P2, C11orf87, CD300C, TRBV7-2, GLRA4, RBMXP4, RP11-136I13.1, WAS, RP11-791G16.2, CNN2P1, OR7E97P, PRM2, PRM3, RP11-409K15.1, OR51A5P, CLIC4P3, DPF1, KRTAP10-12,
H1-7, KRT18P14, MAGEE2, RP11-350E12.5, PAICSP2, CTD-2501B8.1, YPEL4, RPL23AP3, CHCHD4P5, OR10H5, OR51D1, SIGLEC10, RP11-65N13.6, MTND4P8, RP11-139E19.2, PSMA3P1, MYBPC3, RP11-388E23.3, C10orf143, SLC5A11, ERVW-2, RP11-216M21.8, MAPKAPK5P1, HOATZ, OR2AG2,
OR6C75, LGI1, CFAP57, RP11-566K19.8, CDH16, USP17L5, GK2, TSEN2P1, RP11-832N8.1, OR7E19P, NBPF17P, TEX44, TRGV5P, RPL23AP83, LCN8, TRBV29OR9-2, PPEF1, RPL17P35, C20orf144, FAM25BP, LRRC10, HNRNPCL1, CICP11, RP11-548K12.1, SLC25A6P1,
FTLP4, TBP, RP11-328P23.2, TARDBPP2, SAGE3P, SPATA6, IL21R, RABGEF1, RRP12, CYCSP44, MKRN3, RP11-160N1.8, RP4-593M8.1, RP11-209M4.1, RPL12P18, OR51V1, RP11-203F10.1, RPS15AP32, AC010886.2, RPL36AP33, RPL12P43, RP11-535I24.2, RP11-629P16.1, OR2T6, RP11-320P11.1,
RHBG, C20orf202, TNFRSF8, RP13-130D24.1, RAB6B, AL356806.3, CYCSP40, ASIP, NXF2B, KCNE1, ARIH2OS, RPS26P34, ADGRB2, RP11-340I6.5, EPHA8, RP11-730A19.5, RP11-402P6.15, RPS4XP9, CTD-2021A8.2, OR1S2, ZNRF4, RAX2, NYNRIN, MRPS17P1, SYT2,
OR8D2, RP11-760D2.13, GOLGA2P11, CYP11B2, MBL3P, CCM2L, OR6K1P, OR7H1P, TRIM51G, FASLG, OR7E154P, TBX4, RP11-296P7.4, TNIP3, ATP6V1E1P1, SPATA31F3, MISO1, CCDC136, MYL12BP1, EGLN1P1, AGGF1P3, HMGB1P25, MED15P9, CTD-2643K12.1, CTD-2026D23.1,
NDUFB4P2, RPSAP65, OR6L1P, RP11-146D12.5, FAR2P3, FNDC8, AC007279.2, RP11-324J13.3, TRIM51DP, GTF2F2P2, DGKG, AC003045.1, SCRT1, GAST, RP11-474L11.5, HNRNPA1L2, BHLHE23, TMEM35A, ZNF92P2, LA16C-60G3.8, RP11-149F8.3, SSX3, SOX3, CTD-2571E19.3, COX6B1P5
